germinal vesicle
Canis lupus familiaris, Gene Ontology annotations

The enlarged, fluid filled nucleus of a primary oocyte, the development of which is suspended in prophase I of the first meiotic division between embryohood and sexual maturity.

Identifier: GO:0042585
Synonyms: primary oocyte nucleus
Parent terms: is a female germ cell nucleus
Aspect: cellular component
Evidence codes: IBA biological aspect of ancestor; IEA electronic annotation

Genes annotated directly (4):
- MARCKS (myristoylated alanine rich protein kinase C substrate): located in, IEA
- STPG1 (sperm tail PG-rich repeat containing 1): located in, IEA
- STPG4 (sperm-tail PG-rich repeat containing 4): is active in, IBA | located in, IEA
- WAPL (WAPL cohesin release factor): located in, IEA
